Organism: Schizosaccharomyces pombe
Source: PomBase single-locus phenotype annotations

Genes whose perturbation gives this phenotype (1):
- rpb1 (DNA-directed RNA polymerase II subunit Rpb1): rpb1-CTD-S2A (amino_acid_mutation, Not assayed or wild type, Chromatin immunoprecipitation experiment) PMID:20605454

Phenotype: decreased protein localization to chromatin at RNA polymerase II promoter during nitrogen starvation
A cell phenotype in which the localization of a protein to chromatin at RNA polymerase II promoters is decreased when the cell is subject to nitrogen starvation.
Identifier: FYPO:0005049
Synonyms: decreased protein localisation to chromatin at RNA polymerase II promoter during nitrogen depletion; decreased protein localization to chromatin at RNA pol II promoter during nitrogen starvation; decreased protein localization to chromatin at RNA polymerase II promoter during nitrogen deprivation; reduced protein localization to chromatin at RNA polymerase II promoter nitrogen starvation
Parent terms: is a decreased protein localization to chromatin at RNA polymerase II-regulated genes during nitrogen starvation; is a decreased protein localization to chromatin
